GO term: DNA recombinase auxiliary factor complex
Species: Saccharomyces cerevisiae S288C
Database: Gene Ontology annotations
Description: A protein complex that binds to a recombinase and incrseases its activity.
Identifier: GO:0120231
Synonyms: DNA recombinase accessory factor complex; DNA recombinase activator complex
Parent terms: is a enzyme activator complex
Aspect: cellular component
Evidence codes: IBA biological aspect of ancestor; IPI physical interaction

Genes annotated directly (2):
- HOP2 (Hop2p): part of, IPI PMID:15249670; IBA
- MND1 (Mnd1p): part of, IPI PMID:15249670; IBA
